Organism: Mus musculus
Source: Gene Ontology annotations
Aspect: biological process
Evidence codes: ISO sequence orthology

Genes annotated directly (1):
- Tmeff2 (transmembrane protein with EGF-like and two follistatin-like domains 2): acts upstream of or within, ISO PMID:24632071

GO term: negative regulation of integrin biosynthetic process
Any process that stops, prevents, or reduces the frequency, rate or extent of the chemical reactions and pathways resulting in the formation of integrins.
Identifier: GO:0045720
Synonyms: down regulation of integrin biosynthetic process; down-regulation of integrin biosynthetic process; downregulation of integrin biosynthetic process; negative regulation of integrin anabolism; negative regulation of integrin biosynthesis; negative regulation of integrin formation
Parent terms: is a negative regulation of macromolecule biosynthetic process; is a regulation of integrin biosynthetic process; is a negative regulation of cellular component organization
Regulates: negatively regulates integrin biosynthetic process
